Moniliophthora perniciosa: curated Gene Ontology annotations
Source: UniProt-GOA
Evidence codes: EXP inferred from experiment; IDA direct assay; IMP mutant phenotype

effector-mediated suppression of host pattern-triggered immunity signaling (biological process, GO:0140423)
- Chi (chitinase-like effector): involved in, IMP PMID:30220500

PAMP receptor decoy activity (molecular function, GO:0140320)
- Chi: enables, EXP (part of effector-mediated suppression of host pattern-triggered immunity signaling) PMID:30220500

chitin binding (molecular function, GO:0008061)
- Chi: enables, IDA PMID:30220500

chitinase activity (molecular function, GO:0004568)
- Chi: NOT enables, IDA PMID:30220500
